FOCAD (Homo sapiens): relations recorded in curated interaction databases

FOCAD interacts with AKR7L (BioGRID) [PMID 33961781]; ANAPC15 (BioGRID) [PMID 33961781]; BNIP1 (BioGRID) [PMID 33961781]; BTNL9 (BioGRID) [PMID 33961781]; CCDC61 (IntAct) [PMID 31789463]; CETN1 (BioGRID) [PMID 31473790]; CKAP2 (BioGRID) [PMID 33961781]; COQ4 (BioGRID) [PMID 33961781]; CTCFL (BioGRID) [PMID 33961781]; CTTN (BioGRID) [PMID 35271311]; CYB5B (BioGRID) [PMID 33961781]; CYREN (BioGRID) [PMID 33961781]; DDX55 (BioGRID) [PMID 33961781]; DIDO1 (BioGRID) [PMID 33961781]; DNAJC22 (BioGRID) [PMID 33961781]; ELP1 (BioGRID) [PMID 26344197]; ETS2 (IntAct) [PMID 35914814]; FTSJ3 (BioGRID) [PMID 33961781]; GPR182 (BioGRID) [PMID 33961781]; GYPA (BioGRID) [PMID 33961781]; HCST (BioGRID) [PMID 33961781]; HNRNPU (IntAct/BioGRID) [PMID 26496610]; HSPA4 (BioGRID) [PMID 35831314]; INSIG1 (BioGRID) [PMID 33961781]; KIAA0408 (BioGRID) [PMID 33961781].
FOCAD interacts with KLK12 (BioGRID) [PMID 33961781]; LINC02910 (BioGRID) [PMID 33961781]; MRPL46 (BioGRID) [PMID 35831314]; MRPL48 (BioGRID) [PMID 35831314]; NDC80 (BioGRID) [PMID 33961781]; NEDD1 (BioGRID) [PMID 33961781]; NPTN (BioGRID) [PMID 33961781]; NTRK1 (BioGRID) [PMID 25921289]; OR10H1 (BioGRID) [PMID 33961781]; PRECSIT (BioGRID) [PMID 33961781]; PRPF4 (BioGRID) [PMID 33961781]; PSENEN (BioGRID) [PMID 33961781]; PSPC1 (BioGRID) [PMID 35271311]; RACK1 (BioGRID) [PMID 35271311]; RAD21 (BioGRID) [PMID 22145905]; RNF123 (BioGRID) [PMID 29676528]; RNF145 (BioGRID) [PMID 33961781]; RPL10 (IntAct/BioGRID) [PMID 26496610]; RPS16 (BioGRID) [PMID 35271311]; RUFY1 (BioGRID) [PMID 36282215]; SCN2B (IntAct/BioGRID) [PMID 26186194, 28514442, 33961781]; SLAIN2 (IntAct/BioGRID) [PMID 26496610]; TAS2R42 (BioGRID) [PMID 33961781]; THAP4 (BioGRID) [PMID 35831314]; TMC4 (BioGRID) [PMID 33961781].
FOCAD interacts with TOP3B (BioGRID) [PMID 35748872]; TRIM67 (BioGRID) [PMID 36215168]; TTLL12 (BioGRID) [PMID 35831314]; TUBB3 (BioGRID) [PMID 31473790]; TUBB6 (BioGRID) [PMID 31473790]; TUBG1 (BioGRID) [PMID 31473790]; UBE2D3 (IntAct/BioGRID) [PMID 21900206]; VCL (BIND/BioGRID) [PMID 15163412, 22427331]; VIRMA (BioGRID) [PMID 29507755]; ZBTB2 (BioGRID) [PMID 33961781]; ZBTB44 (BioGRID) [PMID 33961781]; ZNF677 (BioGRID) [PMID 33961781]; ZNF75A (BioGRID) [PMID 33961781]; ZRANB1 (BioGRID) [PMID 35944360].